microRNA set: cognition
Species: Homo sapiens
Database: miEAA, miRPathDB GO Biological process mature

microRNAs (11):
hsa-miR-101-3p hsa-miR-128-3p hsa-miR-199a-3p hsa-miR-199a-5p hsa-miR-199b-5p hsa-miR-200c-3p hsa-miR-29a-3p hsa-miR-4285 hsa-miR-451a hsa-miR-574-3p hsa-miR-892b
